GO term: tRNA exon ligation
Species: Sus scrofa
Database: Gene Ontology annotations
Description: An RNA exon ligation process that rejoins two exons of a pre-tRNA which has had the intron removed.
Identifier: GO:0000968
Parent terms: is a RNA exon ligation; part of tRNA splicing, via endonucleolytic cleavage and ligation
Aspect: biological process
Evidence codes: IEA electronic annotation

Genes annotated directly (3):
- RTCB (RNA 2',3'-cyclic phosphate and 5'-OH ligase): involved in, IEA
- TSLIG1 (tRNA splicing ligase complex subunit 1): involved in, IEA
- PYROXD1 (pyridine nucleotide-disulphide oxidoreductase domain 1): involved in, IEA
